Organism: Mus musculus
Source: miEAA, GO Annotations indirect mature

microRNAs (2):
mmu-miR-425-5p, mmu-miR-7a-5p

microRNA set: carbohydrate biosynthetic process (GO:0016051)
